negative regulation of T-helper 17 cell differentiation
Gallus gallus, Gene Ontology annotations

Any process that stops, prevents or reduces the frequency, rate or extent of T-helper 17 cell differentiation.

Identifier: GO:2000320
Parent terms: is a negative regulation of immune effector process; is a negative regulation of T-helper cell differentiation; is a negative regulation of T-helper 17 type immune response; is a regulation of T-helper 17 cell differentiation
Regulates: negatively regulates T-helper 17 cell differentiation
Child terms with annotated genes: negative regulation of T-helper 17 cell lineage commitment (3)
Aspect: biological process
Evidence codes: IEA electronic annotation

Genes annotated directly: involved in, IEA (5):
RC3H1, ASCL2, RC3H2, TBX21, ZC3H12A

Further genes annotated to more specific terms (2):
- LOXL3 (lysyl oxidase like 3)
- JAK3 (Janus kinase 3)
